SPRTN
Homo sapiens, miEAA, miRTarBase mature

microRNAs (36):
hsa-miR-124-3p, hsa-miR-1257, hsa-miR-125a-5p, hsa-miR-125b-5p, hsa-miR-1277-5p, hsa-miR-1278, hsa-miR-186-5p, hsa-miR-193a-3p, hsa-miR-193b-3p, hsa-miR-29a-3p, hsa-miR-29b-3p, hsa-miR-29c-3p, hsa-miR-31-5p, hsa-miR-3128, hsa-miR-3144-3p, hsa-miR-3688-3p, hsa-miR-3714, hsa-miR-3910, hsa-miR-4261, hsa-miR-4470, hsa-miR-486-5p, hsa-miR-506-3p, hsa-miR-512-5p, hsa-miR-545-3p, hsa-miR-548ao-5p,
hsa-miR-548ax, hsa-miR-548b-3p, hsa-miR-548c-3p, hsa-miR-5585-5p, hsa-miR-5586-3p, hsa-miR-5682, hsa-miR-6871-3p, hsa-miR-7151-5p, hsa-miR-7152-5p, hsa-miR-875-5p, hsa-miR-892b
